# endothelium development (GO:0003158)

Organism: Mus musculus
Source: miEAA, GO Annotations indirect mature

microRNAs (6):
mmu-miR-21a-5p mmu-miR-743a-3p mmu-miR-124-3p mmu-miR-374b-5p mmu-miR-743b-3p mmu-miR-206-3p
